# glycerophospholipid biosynthetic process (GO:0046474)

Organism: Caenorhabditis elegans
Source: WormEnrichr library Coexpression Predicted GO Biological Process 2018
Set type: genes predicted for the term from their co-expression with genes already linked to it

Genes (169):
vha-6, eelo-2, T09F3.2, T04A8.7, gta-1, sucl-2, mars-1, asp-2, pgap-1, dhhc-7, prmt-1, R74.7, manf-1, rpn-1, vha-4, ahcy-1, pph-5, T25B9.9, cgt-2, let-754, F35C8.5, rpn-5, vps-35, drd-1, rml-1,
tufm-2, erfa-3, odr-8, pas-4, kat-1, ech-7, K12H4.7, tmem-135, hphd-1, prx-19, acaa-2, spl-1, F44E7.4, puf-5, vps-26, sqv-4, drp-1, phb-2, slc-17.6, mdh-1, T22D1.3, kars-1, Y7A5A.1, pam-1, zyg-11,
haao-1, vacl-14, kynu-1, dagl-2, hyl-2, atp-2, srp-7, rhr-1, mel-32, dyci-1, bckd-1B, cpr-6, erm-1, elo-1, hmt-1, sptl-1, app-1, fecl-1, haf-6, cpl-1, elo-2, cgh-1, C11D2.4, vha-7, nars-1,
acox-1.3, bcat-1, hpo-8, ddl-3, clh-5, pbs-3, prel-3, copd-1, dhod-1, cct-4, acly-1, letm-1, abhd-3.1, nstp-2, oatr-1, dars-1, fitm-2, pygl-1, ldp-1, srdh-1, mppb-1, tpi-1, acl-6, erfa-1, cept-1,
cpr-5, pitr-1, C31H5.6, mogs-1, daf-41, tars-1, fat-6, nra-2, acs-1, gsy-1, fat-7, pas-7, nuo-5, hxk-2, ZK858.6, qns-1, coq-5, aagr-1, mrp-4, sec-61.A, elo-5, eif-2A, ltah-1.2, fat-4, elo-6,
haf-3, C01B10.3, nmrk-1, uba-1, cblc-1, fum-1, rpn-9, czw-1, ima-2, abhd-3.2, Y50D4B.4, aat-4, pck-2, map-2, got-2.2, asb-1, acl-7, dhcr-24, atad-3, mrps-15, pas-1, tsn-1, abce-1, pas-2, cra-1,
fat-2, aagr-2, apy-1, coq-8, cgt-3, acl-8, fce-1, pbs-6, gpi-1, ech-5, elo-3, pgm-1, fdps-1, dhgd-1, T02G5.7, dab-1, fat-1, C45E5.1, fars-1
